# Suggestive for eosinophilic asthma ASTHMA EOSINOPHIL SUGG

Organism: Homo sapiens
Source: Enrichr library UK Biobank GWAS v1
Set type: genes mapped to variants associated with a trait
Resource: https://www.ukbiobank.ac.uk/tag/gwas/

Genes (16):
ALOX15, BACH2, CTPS2, CYP2S1, EHMT2, FOXP1, GABPB2, GIGYF2, HLA-B, HLA-DQA1, IL33, IL33R, IRF4, KL, RPS26, TSLP
